5'-tyrosyl-DNA phosphodiesterase activity
Xenopus laevis, Gene Ontology annotations

Catalysis of the hydrolysis of 5'-phosphotyrosyl groups formed as covalent intermediates (in DNA backbone breakage) between DNA topoisomerase II and DNA.

Identifier: GO:0070260
Parent terms: is a tyrosyl-DNA phosphodiesterase activity
Aspect: molecular function
Evidence codes: ISS sequence or structural similarity

Genes annotated directly (1):
- tdp2.S (tyrosyl-DNA phosphodiesterase 2 S homeolog): enables, ISS
